heme binding (GO:0020037)
Caenorhabditis elegans, WormEnrichr library GO Molecular Function 2018

Set type: genes annotated to a Gene Ontology molecular function

Genes (56):
- cyp-34A5 (CYtochrome P450 family)
- cyp-33D1 (CYtochrome P450 family)
- cyp-35A4 (CYtochrome P450 family)
- glb-6 (Globin-like protein 6)
- cyp-33C6 (CYtochrome P450 family)
- cyp-33C2 (CYtochrome P450 family)
- cyp-35A3 (CYtochrome P450 family)
- sdhd-1 (Putative succinate dehydrogenase)
- ctl-2 (Peroxisomal catalase 1)
- cyp-33E3 (CYtochrome P450 family)
- cyp-35B3 (CYtochrome P450 family)
- cyp-34A9 (CYtochrome P450 family)
- hrg-4 (Heme transporter hrg-4)
- suox-1 (Cytochrome b5 heme-binding domain-containing protein;sulfite oxidase)
- cyp-33C11 (CYtochrome P450 family)
- cyp-33E1 (CYtochrome P450 family)
- cyp-35B2 (CYtochrome P450 family)
- cyp-34A2 (CYtochrome P450 family)
- cyc-2.1 (Cytochrome c 2.1)
- cyp-33C4 (CYtochrome P450 family)
- cyp-34A8 (CYtochrome P450 family)
- cyp-34A1 (CYtochrome P450 family)
- cyp-34A10 (CYtochrome P450 family)
- cyp-33E2 (CYtochrome P450 family)
- C09D4.1 (putative MFS-type transporter C09D4.1)
- cyp-33B1 (CYtochrome P450 family)
- cyp-35A1 (CYtochrome P450 family)
- bli-3 (Dual oxidase 1)
- cyp-23A1 (CYtochrome P450 family)
- cyp-33C9 (CYtochrome P450 family)
- cyp-35A5 (CYtochrome P450 family)
- hrg-1 (Heme transporter hrg-1)
- daf-9 (3-ketosteroid oxygenase;Cytochrome P450)
- cyp-33C12 (CYtochrome P450 family)
- cyp-34A6 (CYtochrome P450 family)
- cyp-35B1 (CYtochrome P450 family)
- dach-1 (CYtochrome P450 family)
- ctl-3 (Catalase)
- cyp-33C8 (CYtochrome P450 family)
- cyp-33C3 (CYtochrome P450 family)
- cyp-33D3 (CYtochrome P450 family)
- vem-1 (Protein vem-1)
- cyp-35C1 (CYtochrome P450 family)
- tag-131 (Neuferricin homolog)
- cyp-36A1 (putative cytochrome P450 CYP36A1)
- ctl-1 (Catalase-2)
- cyp-35A2 (CYtochrome P450 family)
- mev-1 (Succinate dehydrogenase cytochrome b560 subunit, mitochondrial)
- cyp-33A1 (CYtochrome P450 family)
- cyp-33C7 (CYtochrome P450 family)
- cyp-35D1 (putative cytochrome P450 cyp-35D1)
- cyp-34A7 (CYtochrome P450 family)
- hrg-3 (Heme Responsive Gene)
- hrg-2 (GST C-terminal domain-containing protein)
- cyp-33C1 (CYtochrome P450 family)
- tdo-2 (Tryptophan 2,3-dioxygenase)
